Organism: Homo sapiens
Source: Harmonizome dataset GeneSigDB Published Gene Signatures
Set type: PubMedID
Association: gene-PubMedID associations by PubMedID of publication reporting gene signature
Measurement: association by data aggregation

Genes (99):
H2BC5, CEBPD, TMT1A, PIK3R3, PELI1, KLHL24, H2BC7, SCNN1A, MAN1A1, EDIL3, PSG4, ST6GALNAC2, EPB41L1, DRAM1, ID2, PSG1, ZSCAN31, H2BC12, PSMB10, HMOX1, MUC1, ACP5, SELENBP1, NUPR1, HLA-DMA,
ACSL1, FZD5, GSN, NIBAN1, BDH2, CEP68, ADCY9, BCAM, FXYD3, WDR45, RAB15, CTSH, ANXA4, GPX3, PBX1, TP53TG1, TSC22D3, PDCD4, H2BC21, H2AC19, CYP1B1, ABHD4, TPP1, CDK19, CCN5,
MIR24-1, LIMCH1, PBXIP1, DPYD, CALCOCO1, BCL6, NEBL, PIK3IP1, AKR1B10, PSG7, VAV3, GPNMB, VPS13C, HEG1, ALDH6A1, ANXA8, CCNG2, AQP3, SOX4, GLUL, PSG3, TBC1D9, LXN, HCFC1R1, PSG6,
CPD, PROS1, DEPTOR, GRN, PPL, ASS1, PSG9, AHNAK2, S100P, CBLB, MAOA, FTH1, YPEL5, H2AC6, ID3, MXI1, CD74, EPHX1, CLDN3, H1-2, IRF7, TRIM2, CPE, SYNE2

Gene set: 17145885-SuppTable1
Study: PMID:17145885
Link: http://genesigdb.org/genesigdb/signaturedetail.jsp?signatureId=17145885-SuppTable1
